Organism: Homo sapiens
Source: Harmonizome dataset Reactome Pathways
Set type: pathway
Association: protein-pathway associations from curated pathways
Measurement: association by literature curation

Genes (10):
SLC39A14, SLC39A5, SLC39A3, SLC39A8, SLC39A1, SLC39A7, SLC39A6, SLC39A4, SLC39A10, SLC39A2

Gene list: Zinc influx into cells by the SLC39 gene family
Link: http://www.reactome.org/PathwayBrowser/#/R-HSA-442380
